Organism: Homo sapiens
Source: Enrichr library Azimuth Cell Types 2021
Set type: marker genes of a cell type
Resource: https://azimuth.hubmapconsortium.org/

Genes (9):
- DDR2 (discoidin domain receptor tyrosine kinase 2)
- TRPC6 (transient receptor potential cation channel subfamily C member 6)
- SEMA3E (semaphorin 3E)
- RNF152 (ring finger protein 152)
- RGPD6 (RANBP2 like and GRIP domain containing 6)
- THEMIS (thymocyte selection associated)
- SEMA5A (semaphorin 5A)
- EGFEM1P (EGF like and EMI domain containing 1, pseudogene)
- LINC01060 (long independently transcribed non-coding RNA 1060)

Gene list: THEMIS+ RGPD6+ Layer 5 Glutamatergic Neuron CL0000679
